Organism: Mus musculus
Source: miEAA, GO Annotations indirect mature

microRNAs (2):
- mmu-miR-340-5p
- mmu-miR-466l-3p

microRNA set: CAAX-box protein processing (GO:0071586)
